Lung_Yuan04_16genes
Homo sapiens, GeneSigDB

Table 1b. Alterations in Gene Expression in NCI-H522 Cells Treated by 5-Aza-dC: Genes upregulated by 5-aza-dC in NCI-H522 cells

Tissue: Lung
Study organism: Human
Platform: Clontech_Atlas_13K
Source paper: PMID 15256063, Table1b1

Genes (16):
FGF8 NOTCH1 PCNA S100A4 CASP9 CKS2 RBBP4 DVL1 TIMP1 CKS1B HINT1 CBX5 TAX1BP1 DST CDK4 TYRP1
